GO term: eukaryotic translation initiation factor 3 complex, eIF3e
Species: Homo sapiens
Database: Gene Ontology annotations
Description: An eukaryotic translation initiation factor 3 complex that contains the PCI-domain protein eIF3e.
Identifier: GO:0071540
Synonyms: eIF3e-containing eukaryotic translation initiation factor 3 complex
Parent terms: is a eukaryotic translation initiation factor 3 complex
Aspect: cellular component
Evidence codes: IBA biological aspect of ancestor; IEA electronic annotation

Genes annotated directly (2):
- EIF3E (eukaryotic translation initiation factor 3 subunit E): part of, IBA; IEA
- EIF3A (eukaryotic translation initiation factor 3 subunit A): part of, IBA
